Organism: Caenorhabditis elegans
Source: Gene Ontology annotations
Aspect: cellular component
Evidence codes: IBA biological aspect of ancestor

Genes annotated directly: is active in, IBA (4):
asps-1, nex-4, nex-3, nex-2

Further genes annotated to more specific terms (240):
atg-18, sma-10, lgc-24, sph-1, clic-1, cdf-2, ptr-1, sec-24.1, apm-3, lgg-1, apa-2, sorf-1, sec-23, sec-31, marc-5, ptr-16, Y50D4A.4, ina-1, ptr-20, ric-19, Y37D8A.8, copz-1, ptr-18, egg-1, vps-33.2,
lgc-28, Y45G5AM.9, tom-1, lmp-2, glo-1, vps-18, lgc-26, uso-1, aps-2, ptr-19, did-2, Y41E3.18, Y71G12A.4, B0348.1, Y74C10AL.2, memb-1, ocrl-1, Y87G2A.18, ptr-8, unc-41, rab-7, tbh-1, ptr-17, rab-19, snx-3,
rfip-1, sdpn-1, ida-1, emc-5, mctp-1, pipp-4P, pkhm-2, T19A6.1, vps-41, slc-17.1, smf-1, chmp-7, sec-24.2, snb-1, sec-16A.1, CD4.11, ZK632.12, arf-6, vps-13D, rab-8, B0348.2, rab-5, strl-1, itr-1, Y40H7A.11,
odr-4, vps-4, rap-2, spe-48, aka-1, flwr-1, ptr-10, snx-1, scp-1, rsd-3, vps-13A, ppk-3, snt-1, vps-53, maa-1, cope-1, sym-4, sec-16A.2, sid-5, vps-25, sec-22, snx-17, Y87G2A.19, eat-4, rme-2,
vps-11, piki-1, ehbp-1, rab-10, sar-1, unc-13, Y22D7AL.15, mon-2, C50B6.9, R07E5.19, lgc-23, ptr-12, C01A2.4, imp-1, scm-1, egg-2, ptr-3, rme-1, cnt-1, vglu-3, nhx-5, apb-3, vps-39, aho-3, sup-17,
mvb-12, sel-9, vps-2, DH11.5, uda-1, epn-1, C30B5.2, ptr-22, hgrs-1, F41H10.4, dop-3, memb-2, dpy-23, vps-24, vps-37, R12C12.5, rab-39, aps-3, tsp-12, C08E8.1, ykt-6, obr-4, copd-1, copa-1, apb-1,
tat-1, tsp-14, rbg-3, dyn-1, Y41C4A.11, bus-6, ptr-23, ptr-24, snn-1, apg-1, marc-4, chat-1, adm-2, snt-2, lst-4, lgc-25, daf-6, vglu-2, rab-35, apm-1, snt-3, vps-22, ptr-15, vti-1, vps-16,
copb-2, lst-2, rab-14, ced-1, vps-20, F13H10.3, rme-8, F16F9.1, cat-1, copb-1, smf-2, mig-14, unc-17, vps-28, ptr-14, cla-1, copg-1, tsp-21, slc-30A5, npp-20, vps-32.1, tmem-135, tag-340, vps-36, F01D5.7,
ptr-4, unc-31, tbc-8, rab-11.1, epg-5, ptr-13, vha-5, vps-60, chc-1, F36G3.3, tsg-101, aps-1, cup-4, Y37D8A.6, ncap-1, ptr-11, vps-8, sam-4, lmp-1, smf-3, ptr-5, apd-3, snt-5, vacl-14, Y37D8A.26,
ttm-1, ptr-6, ptr-21, Y41C4A.32, unc-47, ptr-9, hrg-1, marc-3, unc-101, kqt-3, tbc-7, F01D5.8, ptr-2, sorf-2, ptr-25

GO term: vesicle membrane
The lipid bilayer surrounding any membrane-bounded vesicle in the cell.
Identifier: GO:0012506
Parent terms: is a organelle membrane; part of vesicle
Child terms with annotated genes: cytoplasmic vesicle membrane (240)
